# Stiff-Person Syndrome

Organism: Homo sapiens
Source: Harmonizome dataset DisGeNET Gene-Disease Associations
Set type: disease
Association: gene-disease associations curated from genetic association studies
Measurement: genetic association by data aggregation from genome-wide association and other genetic association studies

A movement disease that is of unknown etiology characterized by progressive rigidity. (Human Disease Ontology, DOID_13366)

Genes (33):
TBX4, GLUL, INS, SMS, PNOC, PEAR1, GAS6, ATXN3, CTNNB1, PLA2G1B, TRAK1, GLRA1, GAD1, GAD2, SLC7A10, GP6, NOL3, GABARAP, SLC6A5, PDSS1, NUDT10, POU2F3, PLG, OPRL1, BDNF,
PLA2G6, APOH, SERPINC1, PLA2G2A, AMPH, SEPHS1, DPYSL5, HLA-DQB1

Link: https://www.disgenet.org/browser/0/1/0/C0085292
